# ZNF514 (zinc finger protein 514)

Organism: Homo sapiens
Source: ChEA3 tissue library, heart
Content: genes co-expressed with the factor in samples of this tissue

Co-expressed genes (300):
SENP6 RAB27A NBPF2P LAMTOR5P1 RP11-1109M24.7 HNRNPA3P4 ADGRE3 ST13P13 CD300A RP11-231P20.2 HPSE C9orf40 PRICKLE3 OOSP1 RP3-369A17.6 TIFA GLI1 PFKFB4 NFAM1 ALOX15 IKZF1 CCSAP ADGRE1 SPATA18 PTENP1
ZFYVE27 PTPN18 TOP3A CNOT8 RTN3 IL16 MACO1 SUOX SAMD9L CORO1A RSL24D1 GTF2A1 USP15 DTX3L UBA7 SIGLEC10 TLCD4 CDS2 CLC LYN RAB3GAP2 UBQLN4 PROCR GLRX5 DCUN1D1
MCMBP FGD5 ZNF217 GLIPR2 KDM7A TSC1 PIK3AP1 SPOPL TRA2A MIDN DDX39A MGAM TFDP1 MAP3K1 ARHGDIB TMEM87B TACC3 PPIP5K2 UBE2N ENTPD4 SLCO3A1 NHLH2 RNF10 SORL1 TSC2
FAU KLF2 PHF20L1 SP2 ZNF136 ULK1 ERBIN NUMB SMCHD1 NCOA3 SLC25A37 SEC62 KIDINS220 FCGRT CELF2 CLTA ARAP1 SFT2D2 SIRPA STK38L NIN PHIP FTH1P10 PPM1A PNRC1
CADM1 TMC5 CLCN3 MAST2 USP47 NOP56 DCP2 ARHGEF40 HNRNPUL2-BSCL2 MLF2 B2M GNA13 MED13L IGF2BP1 FLII HERPUD1 SELL LYZ KMT2C USP28 TBC1D14 DLEC1 CCDC93 IFIT1 MTCO2P12
ZZZ3 ADD1 ADGRE5 MACROH2A1 CERK GOLGA4 RPL7A AKNA EP300 TMEM123 CDC5L FTH1P2 FLNB CDC42SE2 CNN2 SRGN EHMT1 SNHG32 RABGGTB CXXC4 HIPK3 NOTCH2 ADAMTSL3 CFLAR BICC1
SCAND3 ACSL1 H3-3B QKI CAP1 RPL21 LAPTM4B PAIP2 TAGLN2 MACF1 SORBS2 RPS20 SAMM50P1 AIMP1P1 RP11-378J18.6 RP11-311B14.1 RPL35AP23 XPO6P1 RP11-403E24.1 RP11-301M17.2 RP11-831F12.3 LIN28B OR13D3P RP11-439E19.6 MKRN1
DGKH EDDM3A RP11-491H9.3 RP11-744O11.2 CLDN20 RP11-812D23.1 RP11-210N13.1 HMGB1P19 OR52H1 RP11-312B8.2 AC019181.3 YBX1P7 RP1-261D10.1 AC007000.10 RP11-10L12.1 HINT3 LSM3P4 METTL21AP1 RPS29P22 AC067940.1 RP11-346C16.1 NKTR RP11-667M19.9 AC130360.7 TMCO5A
MTND2P2 MARK3P1 RP11-86K22.1 RPS29P2 RP11-410L14.1 TIGD1 FABP5P2 RP11-575G13.2 AC003989.3 RPS5P2 CLEC2D CIAPIN1P FIGN OR7A19P TAS2R40 DDX17 RP11-477L16.2 HDAC1P1 RPL21P43 RP11-556O9.3 AC104058.1 RP11-10L12.2 AC124914.3 RPL12P29 ZNF704
RALGAPA1P1 RP11-293A21.2 RANBP17 RPL12P11 TMC2 RP11-75A9.3 CCDC83 AF224669.3 RP3-355L5.3 RP5-1115A15.2 SULT1C3 ERBB4 AP004290.1 FBXO15 AC006042.8 RPL5 GCNT1P1 RP11-392O18.2 XXBAC-B562F10.11 NDUFA5P2 RP11-337A23.5 MTND4P7 EDDM3DP RP13-225O21.5 IQCF3
RP11-613F22.6 PANK3 COX6CP17 AC002429.4 RP11-342L8.2 CEACAMP5 RP11-465I4.3 NDUFB4P3 DELEC1 RP11-474L11.5 AC140076.1 RP11-9E13.4 FJX1 XRCC2 SLC60A2 NUDT19P4 RP6-127F18.2 COX6B1P5 RAB5CP1 RPL39P26 CCDC14 OSTCP8 CTC-470E21.1 IFIT6P BNIP3P40
BANF1P4 INTU ADAM22 RP11-114M5.1 IL3 RPS7P7 AP004289.2 RP11-95I19.2 RP11-453E17.4 ZNF594 RP11-797J4.1 TUT4 RPSAP72 RPL19 RP1-37M3.8 DNAH11 CSRNP3 RP11-370B6.1 RNPC3 SFR1P1 RP11-430H12.2 PPP1R9A ERVW-1 HINT2P1 DEFB108B
